Organism: Homo sapiens
Source: DoRothEA, low-confidence levels D and E
Confidence scale: A (highest, curated) to E (lowest, predicted from motifs or co-expression)

Confidence E, negative mode of regulation (1):
- ID1 (inhibitor of DNA binding 1)

Confidence E, positive mode of regulation (337):
SUMO3 MRPL20 CDCP1 POR LONP1 CLPTM1L CCND3 PRR18 F8A1 PSMD3 GPATCH4 MRPS11 GARS1 TIMM17A DDX49 TXNL4A POLR3H ADCYAP1R1 MPDU1 HSPE1 MRPL2 URM1 BCL7B POLR1A RMDN3
YWHAE CHID1 RAB5C B4GALT7 YJU2 TARBP2 NSDHL ODC1 TMEM258 DISC1 SRP54 SLC25A1 AIMP2 SEC13 EMC8 RPL26L1 RPS18 SSRP1 PYCR1 TBCB SNRPD1 SLC3A2 SEC61A1 POLD2 IL4I1
SARS1 DPP3 PRKACA PUM3 CIAPIN1 RPLP0 UBXN8 COX5A MARS1 SNRPF HSD17B10 TIMM10 NDUFB7 PGD KHSRP OSTC ADSS1 TRIB3 CYP2B6 ECHS1 PES1 COA4 CREB1 GMPPB SLC10A3
RPS12 MIF GRINA SSBP1 MRPL54 NUP62 PLTP CANT1 TMEM222 C11orf24 PAK1IP1 COPE TIMM50 TLE3 HSPA9 MRPL58 HM13 POLDIP2 LANCL2 TMEM208 BRMS1 GPT2 EARS2 MECR PSMD14
KLHL35 RRP7A C8orf33 CHCHD10 MPV17L2 PDIA5 B4GALT2 FARSA G6PC3 AACS PDAP1 SCNM1 AGPAT2 MT1F MRTO4 BLOC1S4 NOPCHAP1 SNF8 UQCC4 NPM3 NME2 TESK1 RRP9 PDIA4 C1QBP
TLNRD1 SDF2L1 SDSL UROS EIF5A BUD31 CARS1 KIAA1958 CIDEC EDF1 APEX1 RPLP2 PREB PEMT SHMT2 CENPB SEC61G NTMT1 TRIM35 ACADS FTSJ1 TIMM21 NIFK RPL36A DUS3L
APRT DDX41 NME1 THOC6 SLC50A1 HINT2 SPCS2 PFDN2 YKT6 TMED9 MPZL1 PSMD4 PYCR2 ACVRL1 RHBDD2 HSP90B1 PDXK STIP1 PTRH2 NDUFS6 MESD C19orf48P PYCR3 UROD KLHL24
ANP32B SESN2 FTL EGR1 TRIAP1 EMG1 TIMM23 ERI3 ITPA FERMT3 MMAB ARPC4 SH2D1A PSMB7 SRPRB BEST1 TMEM268 ATG101 EEF2KMT UBIAD1 H2BC12 PPAN DCTD CYC1 TMEM147
KXD1 ARHGDIA SURF6 PRR22 CYP39A1 RPL26 METTL1 LAP3 ZPR1 CFAP410 BCL2 AARS1 GOSR2 RNF187 HDLBP PRPF31 CD248 MGAT2 GADD45GIP1 PSAT1 EBNA1BP2 ANGPTL8 CTU2 PCK2 ALG14
PAWR WARS1 RABEPK SLC1A4 ALKBH2 RRS1 SSR4 ALG3 DGAT2 AAR2 STAT5A ECHDC1 SLC35C1 RPL29 KARS1 TIMM8B PSMC5 RUVBL2 ARPC5L EEF1B2 NUCLEOLIN SSR2 GATAD2A RPL31 FAM174C
SOD1 ADM2 SNRPC ALG5 RPS2 SF3B5 NUDC FGFRL1 MRPS12 CHST2 YIF1A DGUOK TACO1 CLDND1 ALG1 CYTH4 TARS1 CYB5A ESPL1 MRPL4 CDC42EP2 DHCR7 CCDC86 TOE1 XPOT
PLOD3 AK2 PEX14 SSR1 MGAT1 PPIB TBL2 CLN6 GRWD1 PYM1 GSS DCPS SCARB1 SEC61B TOMM40 PRAF2 EIF4EBP1 RPL37 UQCRQ SLC35B1 IMP4 AP1M1 SLC39A3 TMEM53 PFN1
SRM PRDX4 EIF3I FICD TOMM22 CINP SRPRA PPP1R7 CYB561D2 ALYREF CREB3 RPUSD1 MYDGF DOHH EXOC3L2 TIMM13 LAMTOR1 PSMD8 SURF4 NOC4L ISOC2 SPCS1 PUS1 ELOB TOR3A
TMEM214 AP5S1 NOP56 SLC39A7 YARS1 AKT1S1 GPX1 PRPF19 SLC25A19 COL4A2 RAD23A MRPL40

Transcription factor: ATF5 (activating transcription factor 5)
